Organism: Homo sapiens
Source: SignatureDB (Staudt laboratory)

Genes (66):
ALDH3A1, APP, ARL4C, ATP6V1B2, BEX1, BYSL, PAGR1, CALU, CC2D1A, CEACAM6, CHIT1, CRISP1, CTSL, CXCL5, SLITRK2, DKK1, DUSP4, EBNA1BP2, EIF5, ENTPD6, EPB42, EPHB3, ETV5, F2RL1, FOSL1, GPD1, MACROH2A1, H3-3B, HMGA2, IGF2-AS, INHBB, IRS2, KRAS, LBR, LRP8, MALL, MLX, MRPS12, NUP62CL, ODC1, PARD6A, PARD6B, PDE4C, NHERF4, PHLDA1, POLR3K, PPP1R3A, PRMT5, PTMA, RAB40C, RGS2, RNF6, RRM2, SEC62, SEMA6B, NHERF2, SPRED2, SSRP1, SSX2, TEP1, TMPRSS11D, TNFRSF10D, TPSD1, UPP1, UTY, WNT2

Gene set: KRAS DOWN
